Relations of Homo sapiens ITGB1BP2 in MSigDB transcription factor motif sets, through Pathway Commons

ITGB1BP2 has its expression controlled by CBFA2T2; CBFA2T3; CEBPA; DDIT3; ESRRA; HAND1; LMO2; MAZ; MYOD1; REPIN1; SRF; TCF12; TEAD1; TFAP4; TFCP2.